GO term: adrenomedullin receptor binding
Species: Homo sapiens
Database: Gene Ontology annotations
Description: Binding to an adrenomedullin receptor.
Identifier: GO:0031700
Parent terms: is a G protein-coupled receptor binding
Aspect: molecular function
Evidence codes: IBA biological aspect of ancestor; IDA direct assay

Genes annotated directly (1):
- ADM (adrenomedullin): enables, IDA (has input CALCRL; has input RAMP2) PMID:20074556; IBA
